Cerebral ischemia
Homo sapiens, Human Phenotype Ontology gene annotations

Restriction of arterial blood supply to the brain associated with insufficient oxygenation to support the metabolic requirements of the tissue.

Identifier: HP:0002637
Synonyms: Brain ischemia; Cerebrovascular ischemia; Disruption of blood oxygen supply to brain
Parent terms: is a Tissue ischemia
Child terms with annotated genes: Ischemic stroke (42); Transient ischemic attack (64)

Genes with this phenotype in their diseases (57):
- APP (amyloid beta precursor protein): cerebral amyloid angiopathy, APP-related (OMIM:605714)
- BAZ1B (bromodomain adjacent to zinc finger domain 1B): Williams syndrome (ORPHA:904, frequent)
- BRAF (B-Raf proto-oncogene, serine/threonine kinase): Craniopharyngioma (ORPHA:54595, occasional)
- BUD23 (BUD23 rRNA methyltransferase and ribosome maturation factor): Williams syndrome (ORPHA:904, frequent)
- C4A (complement C4A (Chido/Rodgers blood group)): Behçet disease (ORPHA:117, occasional)
- CBS (cystathionine beta-synthase): Homocystinuria due to cystathionine beta-synthase deficiency (ORPHA:394, frequent)
- CCR1 (C-C motif chemokine receptor 1): Behçet disease (ORPHA:117, occasional)
- CLIP2 (CAP-Gly domain containing linker protein 2): Williams syndrome (ORPHA:904, frequent)
- CTLA4 (cytotoxic T-lymphocyte associated protein 4): Granulomatosis with polyangiitis (ORPHA:900, very frequent)
- CTNNB1 (catenin beta 1): Craniopharyngioma (ORPHA:54595, occasional)
- DNAJC30 (DnaJ heat shock protein family (Hsp40) member C30): Williams syndrome (ORPHA:904, frequent)
- EIF4H (eukaryotic translation initiation factor 4H): Williams syndrome (ORPHA:904, frequent)
- ELN (elastin): Williams syndrome (ORPHA:904, frequent)
- ERAP1 (endoplasmic reticulum aminopeptidase 1): Behçet disease (ORPHA:117, occasional)
- FAS (Fas cell surface death receptor): Behçet disease (ORPHA:117, occasional)
- FKBP6 (FKBP prolyl isomerase family member 6 (inactive)): Williams syndrome (ORPHA:904, frequent)
- GTF2I (general transcription factor IIi): Williams syndrome (ORPHA:904, frequent)
- GTF2IRD1 (GTF2I repeat domain containing 1): Williams syndrome (ORPHA:904, frequent)
- GTF2IRD2 (GTF2I repeat domain containing 2): Williams syndrome (ORPHA:904, frequent)
- HLA-B (major histocompatibility complex, class I, B): Giant cell arteritis (ORPHA:397, very frequent); Takayasu arteritis (ORPHA:3287, occasional); Behçet disease (ORPHA:117, occasional)
- HLA-DPA1 (major histocompatibility complex, class II, DP alpha 1): Granulomatosis with polyangiitis (ORPHA:900, very frequent)
- HLA-DPB1 (major histocompatibility complex, class II, DP beta 1): Granulomatosis with polyangiitis (ORPHA:900, very frequent)
- HLA-DRB1 (major histocompatibility complex, class II, DR beta 1): Giant cell arteritis (ORPHA:397, very frequent)
- IFNGR1 (interferon gamma receptor 1): Behçet disease (ORPHA:117, occasional)
- IL10 (interleukin 10): Behçet disease (ORPHA:117, occasional)
- IL12A (interleukin 12A): Behçet disease (ORPHA:117, occasional)
- IL12A-AS1 (IL12A antisense RNA 1): Behçet disease (ORPHA:117, occasional)
- IL12B (interleukin 12B): Takayasu arteritis (ORPHA:3287, occasional)
- IL23R (interleukin 23 receptor): Behçet disease (ORPHA:117, occasional)
- JAK2 (Janus kinase 2): Familial thrombocytosis (ORPHA:71493, frequent); polycythemia vera (OMIM:263300)
- KLRC4 (killer cell lectin like receptor C4): Behçet disease (ORPHA:117, occasional)
- LIMK1 (LIM domain kinase 1): Williams syndrome (ORPHA:904, frequent)
- MEFV (MEFV innate immunity regulator, pyrin): Behçet disease (ORPHA:117, occasional)
- METTL27 (methyltransferase like 27): Williams syndrome (ORPHA:904, frequent)
- MLX (MAX dimerization protein MLX): Takayasu arteritis (ORPHA:3287, occasional)
- MPL (MPL proto-oncogene, thrombopoietin receptor): Familial thrombocytosis (ORPHA:71493, frequent)
- MYH7 (myosin heavy chain 7): Ebstein malformation of the tricuspid valve (ORPHA:1880, occasional)
- NAGS (N-acetylglutamate synthase): Hyperammonemia due to N-acetylglutamate synthase deficiency (ORPHA:927, very rare)
- NCF1 (neutrophil cytosolic factor 1): Williams syndrome (ORPHA:904, frequent)
- NOTCH3 (notch receptor 3): CADASIL (ORPHA:136, frequent)
- P4HA2 (prolyl 4-hydroxylase subunit alpha 2): Giant cell arteritis (ORPHA:397, very frequent)
- PIK3CA (phosphatidylinositol-4,5-bisphosphate 3-kinase catalytic subunit alpha): Megalencephaly-capillary malformation-polymicrogyria syndrome (ORPHA:60040, occasional)
- PRTN3 (proteinase 3): Granulomatosis with polyangiitis (ORPHA:900, very frequent)
- PTPN22 (protein tyrosine phosphatase non-receptor type 22): Giant cell arteritis (ORPHA:397, very frequent); Granulomatosis with polyangiitis (ORPHA:900, very frequent)
- RFC2 (replication factor C subunit 2): Williams syndrome (ORPHA:904, frequent)
- SCNN1A (sodium channel epithelial 1 subunit alpha): Liddle syndrome (ORPHA:526, frequent)
- SCNN1B (sodium channel epithelial 1 subunit beta): Liddle syndrome (ORPHA:526, frequent)
- SCNN1G (sodium channel epithelial 1 subunit gamma): Liddle syndrome (ORPHA:526, frequent)
- SMARCAL1 (SNF2 related chromatin remodeling annealing helicase 1): Schimke immuno-osseous dysplasia (ORPHA:1830, frequent); Schimke immuno-osseous dysplasia (OMIM:242900, 3/3)
- STAT4 (signal transducer and activator of transcription 4): Behçet disease (ORPHA:117, occasional)
- STX1A (syntaxin 1A): Williams syndrome (ORPHA:904, frequent)
- TBL2 (transducin beta like 2): Williams syndrome (ORPHA:904, frequent)
- THPO (thrombopoietin): Familial thrombocytosis (ORPHA:71493, frequent)
- TLR4 (toll like receptor 4): Behçet disease (ORPHA:117, occasional)
- TMEM270 (transmembrane protein 270): Williams syndrome (ORPHA:904, frequent)
- UBAC2 (UBA domain containing 2): Behçet disease (ORPHA:117, occasional)
- VPS37D (VPS37D subunit of ESCRT-I): Williams syndrome (ORPHA:904, frequent)

Further genes annotated to more specific terms (68):
ABCC6 ACTA2 ACTB ACTC1 ACTG1 ACVRL1 ADA2 ADAMTS13 ANGPTL6 ANO1 ARHGEF15 BRCC3 CALR CITED2 COL3A1 COL4A1 COLGALT1 EFEMP2 ENG ENPP1 FBN1 FOXE3 GATA4 GATA6 GDF2
GLA GNB2 GUCY1A1 HBB HEY2 HTRA1 KRAS LMNA LOX MAT2A MFAP5 MYBPC3 MYH11 MYH6 MYLK NAGA NIT1 NKX2-5 NOS3 NPPA PIK3C2A PRKG1 RNF213 SCN5A SH2B3
SLC2A10 SMAD2 SMAD3 SMAD4 SON TBX20 TET2 TGFB2 TGFB3 TGFBR1 TGFBR2 TGFBR3 THSD1 THSD4 TLL1 TP53 TRIM63 ZMPSTE24
